# PMC5111721 SF3

Organism: Homo sapiens
Source: Enrichr library PFOCR Pathways 2023
Set type: genes read from a pathway figure of a published paper
Resource: https://pfocr.wikipathways.org/

Genes (9):
- NMNAT2 (nicotinamide nucleotide adenylyltransferase 2)
- SIRT3 (sirtuin 3)
- SIRT6 (sirtuin 6)
- SIRT1 (sirtuin 1)
- SIRT4 (sirtuin 4)
- NMNAT1 (nicotinamide nucleotide adenylyltransferase 1)
- NAMPT (nicotinamide phosphoribosyltransferase)
- SIRT5 (sirtuin 5)
- SIRT2 (sirtuin 2)

Study: PMC5111721
